Curated Gene Ontology annotations of one organism
Evidence codes: ISS sequence or structural similarity

mitochondrial inner membrane (cellular component, GO:0005743)
- MT-CYB (Cytochrome b): located in, ISS

Organism: Pronolagus crassicaudatus
